Organism: Homo sapiens
Source: Enrichr library Cancer Cell Line Encyclopedia
Set type: genes highly expressed in a cancer cell line relative to other lines
Resource: https://portals.broadinstitute.org/ccle/home

Genes (114):
- LOC100506421
- PTH2 (parathyroid hormone 2)
- PTPRD (protein tyrosine phosphatase receptor type D)
- WDR91 (WD repeat domain 91)
- PJVK (pejvakin)
- CSF2RA (colony stimulating factor 2 receptor subunit alpha)
- FZD10-AS1 (FZD10 antisense RNA 1)
- BICC1 (BicC family RNA binding protein 1)
- URB1-DT (URB1 divergent transcript)
- SMTNL2 (smoothelin like 2)
- PRTG (protogenin)
- LRRC61 (leucine rich repeat containing 61)
- RHEX (regulator of hemoglobinization and erythroid cell expansion)
- BFSP1 (beaded filament structural protein 1)
- ZNF19 (zinc finger protein 19)
- DBNDD1 (dysbindin domain containing 1)
- CYS1 (cystin 1)
- TMIE (transmembrane inner ear)
- C15orf62 (chromosome 15 open reading frame 62)
- KITLG (KIT ligand)
- LOC100505903
- GUCA1C (guanylate cyclase activator 1C)
- PAX8 (paired box 8)
- SYNPO2L (synaptopodin 2 like)
- LOC388630
- HOXA2 (homeobox A2)
- SLC6A12 (solute carrier family 6 member 12)
- PHYHD1 (phytanoyl-CoA dioxygenase domain containing 1)
- EN2 (engrailed homeobox 2)
- PRRT1 (proline rich transmembrane protein 1)
- TIMD4 (T cell immunoglobulin and mucin domain containing 4)
- CDH16 (cadherin 16)
- KLHL31 (kelch like family member 31)
- SH3GL3 (SH3 domain containing GRB2 like 3, endophilin A3)
- TMEM37 (transmembrane protein 37)
- DSCAML1 (DS cell adhesion molecule like 1)
- TESMIN (testis expressed metallothionein like protein)
- ALPK3 (alpha kinase 3)
- PAQR5 (progestin and adipoQ receptor family member 5)
- NSD1 (nuclear receptor binding SET domain protein 1)
- CCDC30 (coiled-coil domain containing 30)
- ABCA7 (ATP binding cassette subfamily A member 7)
- LOC100507563
- LOC100506405 (uncharacterized LOC100506405)
- INTS12 (integrator complex subunit 12)
- NFAT5 (nuclear factor of activated T cells 5)
- LOC100506247
- SMPDL3B (sphingomyelin phosphodiesterase acid like 3B)
- VPS37D (VPS37D subunit of ESCRT-I)
- FOXJ1 (forkhead box J1)
- CASQ1 (calsequestrin 1)
- ADAMTS9 (ADAM metallopeptidase with thrombospondin type 1 motif 9)
- CLDN6 (claudin 6)
- SLC23A1 (solute carrier family 23 member 1)
- CRYM (crystallin mu)
- ADRA2C (adrenoceptor alpha 2C)
- RBFOX3 (RNA binding fox-1 homolog 3)
- WDR93 (WD repeat domain 93)
- TMEM232 (transmembrane protein 232)
- WFDC21P (WAP four-disulfide core domain 21, pseudogene)
- BEAN1 (brain expressed associated with NEDD4 1)
- KLHDC9 (kelch domain containing 9)
- ZNF250 (zinc finger protein 250)
- RSPH14 (radial spoke head 14 homolog)
- SALL1 (spalt like transcription factor 1)
- NEURL3 (neuralized E3 ubiquitin protein ligase 3)
- PREX2 (phosphatidylinositol-3,4,5-trisphosphate dependent Rac exchange factor 2)
- EDAR (ectodysplasin A receptor)
- LOC100507218
- ATP1A2 (ATPase Na+/K+ transporting subunit alpha 2)
- INSYN1 (inhibitory synaptic factor 1)
- LOC100505601
- CCM2L (CCM2 like scaffold protein)
- C19orf73 (chromosome 19 open reading frame 73)
- ERFE (erythroferrone)
- PAX2 (paired box 2)
- RNF215 (ring finger protein 215)
- FBXL14 (F-box and leucine rich repeat protein 14)
- LOC440900
- ANKRD2 (ankyrin repeat domain 2)
- NAPSA (napsin A aspartic peptidase)
- RFNG (RFNG O-fucosylpeptide 3-beta-N-acetylglucosaminyltransferase)
- C19orf18 (chromosome 19 open reading frame 18)
- LOC100133311
- DMGDH (dimethylglycine dehydrogenase)
- LOC255130
- RASIP1 (Ras interacting protein 1)
- SKAP1 (src kinase associated phosphoprotein 1)
- DRC10 (dynein regulatory complex subunit 10)
- CCDC198 (coiled-coil domain containing 198)
- ARSL (arylsulfatase L)
- PTCHD4 (patched domain containing 4)
- SPATA17 (spermatogenesis associated 17)
- LOC284440
- BTBD16 (BTB domain containing 16)
- MALT1 (MALT1 paracaspase)
- SPINK13 (serine peptidase inhibitor Kazal type 13)
- NAPSB (napsin B aspartic peptidase (pseudogene))
- LOC100653010
- TLL2 (tolloid like 2)
- LOC100505650
- LRRN4 (leucine rich repeat neuronal 4)
- LOC100506245
- TEKT2 (tektin 2)
- CYP3A5 (cytochrome P450 family 3 subfamily A member 5)
- AJAP1 (adherens junctions associated protein 1)
- FGF9 (fibroblast growth factor 9)
- LCA5 (lebercilin LCA5)
- LOC100506012
- NOSTRIN (nitric oxide synthase trafficking)
- PSORS1C3 (psoriasis susceptibility 1 candidate 3)
- PDE6A (phosphodiesterase 6A)
- LOC285768
- SLC34A2 (solute carrier family 34 member 2)

Gene list: SNGM ENDOMETRIUM
